GO term: regulation of progesterone biosynthetic process
Species: Homo sapiens
Database: Gene Ontology annotations
Description: Any process that modulates the frequency, rate or extent of progesterone biosynthetic process.
Identifier: GO:2000182
Synonyms: regulation of progesterone anabolism; regulation of progesterone biosynthesis; regulation of progesterone formation; regulation of progesterone synthesis
Parent terms: is a regulation of ketone biosynthetic process; is a regulation of hormone biosynthetic process; is a regulation of steroid biosynthetic process
Regulates: regulates progesterone biosynthetic process
Child terms with annotated genes: positive regulation of progesterone biosynthetic process (1)
Aspect: biological process
Evidence codes: IEA electronic annotation; IMP mutant phenotype; ISS sequence or structural similarity

Genes annotated directly (2):
- DGKQ (diacylglycerol kinase theta): involved in, IMP PMID:24369117
- EGR1 (early growth response 1): involved in, ISS; IEA

Further genes annotated to more specific terms (1):
ADM
